OMIM Gene-Disease Associations
Organism: Homo sapiens
Source: Harmonizome
Disease- or phenotype-causing gene mutations for heritable human diseases or phenotypes curated from biomedical publications

{prostate cancer/brain cancer susceptibility, somatic}: EPHB2
pancreatic lipase deficiency: PNLIP
oocyte maturation defect: ZP1
{autism, susceptibility to, 14b}: DUP16P11.2
vestibulopathy, familial: BPPV
opremazole poor metabolizer: CYP2C19
{nonarteritic anterior ischemic optic neuropathy, susceptibility to}: GP1BA
lipoid adrenal hyperplasia: STAR
megalencephaly-polymicrogyria-polydactyly-hydrocephalus syndrome 2: AKT3
congenital disorder of glycosylation, type iu: DPM2
?bleeding disorder, platelet-type, 19: PRKACG
robinow-sorauf syndrome: TWIST1
focal facial dermal dysplasia 4: CYP26C1
  Focal facial dermal dysplasia type IV (FFDD4) is a rare focal facial dysplasia (FFDD; see this term), characterized by congenital isolated preauricular and/or cheek blister scar-like lesions. (Orphanet Rare Disease Ontology, Orphanet_398189)
osteosarcoma, somatic: CHEK2, RB1
uv-sensitive syndrome 2: ERCC8
{myocardial infarction, susceptibility to, 2}: MCI2
deafness, autosomal recessive: GJB3
microcephaly 1, primary, autosomal recessive: MCPH1
myopia-2: MYP2
myopia 21, autosomal dominant: ZNF644
invasive pneumococcal disease, recurrent isolated, 1: IRAK4
epidermylysis bullosa simplex-mcr: KRT5
atrial septal defect 6: TLL1
tremor, hereditary essential, 2: ETM2
thyroid dyshormonogenesis 1: SLC5A5
thalassemia, hispanic gamma-delta-beta: LCRB
premature ovarian failure 1: FMR1
facial paresis, hereditary congenital, 3: HOXB1
?hypogonadotropic hypogonadism 13 with or without anosmia: KISS1
glaucoma 1, open angle, n: GLC1N
